Organism: Homo sapiens
Source: Enrichr library Rare Diseases AutoRIF Gene Lists
Set type: genes associated with a disease
Resource: https://amp.pharm.mssm.edu/geneshot/

Genes (21):
AGA CD40 CD40LG CFTR COL3A1 DMD FEV FLCN HP MAPT MSN MTOR PICALM PSEN1 SMAD2 SMAD3 TGFB2 TGFB3 TGFBR1 TGFBR2 VHL

Gene set: Spontaneous pneumothorax familial type
